# NFE2L1 (NFE2 like bZIP transcription factor 1)

Organism: Homo sapiens
Source: ChEA3 tissue library, urinary
Content: genes co-expressed with the factor in samples of this tissue

Co-expressed genes (300):
OGDH, RETREG2, RAB11FIP5, NUCB1, RP5-1187M17.10, DMTN, HPN, ACO2, CTSA, CRYL1, AQP1, CGNL1, TSPAN9, IMPA2, ACSS2, PDK2, CYS1, TRPV4, RAB5C, SPNS2, SMPD1, OGDHL, CNDP2, C1orf115, NAGS,
GPR108, GRINA, EMX1, TMEM37, ITM2B, HIBADH, ALDOB, RTKN, ALAD, ECHDC3, GOT1, SLC22A2, GATM, TNFSF12, EFHD1, AUH, CES2, SLC43A2, CDH16, RAB17, DOK4, TBC1D13, PACSIN2, RAB11FIP3, CAT,
ECH1, CLDN10, ACADS, HDAC11, GHDC, CLTRN, SHMT1, KL, MAOB, TMEM150A, TMEM176A, PDZK1IP1, TNFSF13, WBP2, IGFBP4, TCN2, ANPEP, CYSTM1, BHMT2, ACVR1B, CLYBL, SUCLG2, UBXN6, CNPPD1, GGT1,
DNAJB2, VEGFB, PEPD, SLC45A1, HOGA1, TRIM8, RETSAT, MMUT, NAGLU, RAPGEF3, SCRN2, CLPTM1, IDH2, USH1C, ATP1A1, TMEM86A, PEBP1, IPO13, TOLLIP, CHDH, PC, CISH, ASS1, APLP2, GPRC5C,
ALDH4A1, HYAL1, EPHX2, ACBD4, SLC22A11, SLC13A3, SERPINA5, PCK1, NAPA, ACSS1, CADM4, TPRG1L, EPS8L2, CTSF, SLC67A1, SLC34A1, ACAT1, FOLR1, LDHD, CXCL14, TOM1, CBX7, AIF1L, TINAG, SLC39A5,
PHYH, DUSP3, DDC, ALDH6A1, FXYD2, CA12, HNF4A, PTH1R, GPD1, BCKDHA, SLC3A1, DMGDH, MSRA, RGN, RASSF4, USP2, PBLD, SOD3, PRSS8, CRAT, ACSM2B, BKGD, RUSF1, CLDN2, SIRT3,
APOE, HNF1A, SLC16A12, GJB1, SLC25A42, SLC22A6, ZFAND3, TTC38, SLC23A1, GLIS2, QDPR, SMTNL2, CYP27A1, FN3K, DCAF11, PNKD, GUCD1, BSG, MSRB1, CDHR5, BDH2, ALPL, SLCO4C1, MIR1199, SERPINF2,
SLC1A1, BICDL1, ZDHHC1, ACAA2, ACY1, GHITM, NAT8, PEX5, CSDC2, ECHS1, CTSB, SLC7A8, SLC7A7, RIDA, GPAT3, KCNJ16, BHMT, RAMP3, PLPPR1, ACADVL, ISCU, SPRYD3, TMEM72, SDF4, HSD11B2,
AMN, SLC17A1, TCTA, GALNT18, THNSL2, ATP6V1B2, SLC6A19, ENPEP, MFSD12, PHYHIPL, TMEM120A, SLC6A13, AGMAT, MIOX, ABHD14B, RBP5, SLC2A4RG, KHK, LAMP1, HABP4, ARHGAP24, NHERF4, CDIP1, SLC39A13, AC009014.3,
GLYAT, SLC16A9, CX3CL1, ACE2, ALDH8A1, GALNT14, ZER1, GPX3, HADHB, SLC9A3, CASKIN2, SUSD2, PAH, ACSM2A, AZGP1, FUT6, ACSS3, NHERF2, SGK2, FAHD1, SUMF2, SLC22A8, HGD, SLC12A3, HSD17B8,
SLC22A12, TSPAN33, CREBL2, NDUFV1, SYNPO, SNTA1, DPEP1, HSD17B14, AMDHD2, GPRC5B, SMIM24, DHRS4, TMEM174, ARL8A, NHERF1, PKLR, THY1, ZFYVE1, FBP1, ACY3, XPNPEP2, MPC1, SEMA3G, BBOX1, SPHK2,
SLC7A9, HPD, SLC22A7, PCK2, LMBRD1, HDHD3, NAXD, CTSD, TEF, PARP10, CYB5A, UMOD, MTFR1L, GLYATL1, AOC1, SUSD3, RENBP, SLC5A12, ABAT, CUBN, GLYR1, RAB3IL1, SLC28A1, FTL, ACOX2
